Compound: compound 50 [PMID: 24313754]
Species: Homo sapiens
Database: Probes & Drugs

Targets (4):
- BRD4 (bromodomain containing 4): biochemical pActivity 6.6
- BRD9 (bromodomain containing 9): inhibitor; biochemical pActivity 6.5
- CECR2 (CECR2 histone acetyl-lysine reader): inhibitor; biochemical pActivity 6.8
- CREBBP (CREB binding lysine acetyltransferase): inhibitor; biochemical pActivity 6.2
